Disease: autosomal recessive spinocerebellar ataxia 15
Species: Xenopus laevis
Database: Alliance of Genome Resources disease annotations
Description: An autosomal recessive cerebellar ataxia that has material basis in homozygous mutation in the RUBCN gene on chromosome 3q29.
Identifier: DOID:0080057
Synonyms: Salih ataxia; SCAR15
Parent terms: is a autosomal recessive cerebellar ataxia
Evidence codes: IEA electronic annotation

Associated genes (1):
- rubcn.L (RUN domain and cysteine-rich domain containing, Beclin 1-interacting protein L homeolog): implicated via orthology, IEA based on RUBCN (Hsa)
